Organism: Caenorhabditis elegans
Source: Gene Ontology annotations
Aspect: biological process
Evidence codes: IBA biological aspect of ancestor; IEA electronic annotation

Genes annotated directly (7):
- ndua-5 (putative NADH dehydrogenase): involved in, IEA; IBA
- let-721 (Electron transfer flavoprotein-ubiquinone oxidoreductase, mitochondrial): involved in, IEA
- CYTB (cytochrome b): involved in, IEA
- ctc-3: involved in, IEA
- ctc-1: involved in, IBA
- lpd-5 (NADH dehydrogenase): involved in, IBA
- sdhb-1 (Succinate dehydrogenase): involved in, IBA

Further genes annotated to more specific terms (50):
- cox-4 (Cytochrome c oxidase subunit 4)
- ndub-3 (NADH dehydrogenase)
- nduf-2.2 (Complex I-49kD)
- ND5 (NADH dehydrogenase subunit 5)
- T02H6.11 (Cytochrome b-c1 complex subunit 7)
- mev-1 (Succinate dehydrogenase cytochrome b560 subunit, mitochondrial)
- nduf-5 (NADH dehydrogenase)
- ndub-6 (NADH dehydrogenase)
- cyc-1 (Cytochrome c domain-containing protein)
- C16A3.5 (NADH dehydrogenase)
- ND6 (NADH dehydrogenase subunit 6)
- gas-1 (putative NADH dehydrogenase)
- cox-5B (COX5B-domain-containing protein)
- cox-7C (Cytochrome c oxidase polypeptide VIIc)
- cyc-2.1 (Cytochrome c 2.1)
- ND1 (NADH dehydrogenase subunit 1)
- sdhd-1 (Putative succinate dehydrogenase)
- Y57A10A.29 (Succinate dehydrogenase assembly factor 2, mitochondrial)
- ucr-11 (Cytochrome b-c1 complex subunit 10)
- cox-6A (Cytochrome c oxidase subunit 6A, mitochondrial)
- nuo-5 (NADH-ubiquinone oxidoreductase 75 kDa subunit, mitochondrial)
- C14B9.10 (Complex III subunit 9)
- ndub-2 (putative NADH dehydrogenase)
- ndfl-4
- ndua-1 (NADH dehydrogenase)
- R07E4.3 (Cytochrome b-c1 complex subunit 8)
- ND4 (NADH dehydrogenase subunit 4)
- sdha-1 (Succinate dehydrogenase)
- sdha-2 (Succinate dehydrogenase)
- nuo-1 (NADH dehydrogenase)
- nduf-6 (putative NADH dehydrogenase)
- ndua-8 (NADH dehydrogenase)
- nduf-7 (putative NADH dehydrogenase)
- nduv-2 (putative NADH dehydrogenase)
- cox-5A (Cytochrome c oxidase subunit 5A, mitochondrial)
- nuo-2 (NADH dehydrogenase)
- nuo-4 (Deoxynucleoside kinase domain-containing protein;NADH dehydrogenase)
- ndua-13 (NADH dehydrogenase)
- isp-1 (Cytochrome b-c1 complex subunit Rieske, mitochondrial)
- ctc-2
- T27E9.2 (Cytochrome b-c1 complex subunit 6)
- ndua-7 (NADH dehydrogenase)
- nuo-3 (NADH dehydrogenase)
- ND3 (NADH dehydrogenase subunit 3)
- ndua-2 (NADH dehydrogenase)
- ndus-8 (putative NADH dehydrogenase)
- nduc-2 (NADH dehydrogenase)
- cyc-2.2 (putative cytochrome c 2.2)
- F45H10.2 (Cytochrome b-c1 complex subunit 8)
- ND2 (NADH dehydrogenase subunit 2)

GO term: respiratory electron transport chain
A process in which a series of electron carriers operate together to transfer electrons from donors such as NADH and FADH2 to any of several different terminal electron acceptors to generate a transmembrane electrochemical gradient.
Identifier: GO:0022904
Synonyms: electron transfer
Parent terms: is a electron transport chain; part of cellular respiration
Child terms with annotated genes: aerobic electron transport chain (55); ATP synthesis coupled electron transport (55)
